Organism: Rattus norvegicus
Source: miEAA, GO Annotations indirect mature

microRNAs (2):
- rno-miR-29a-3p
- rno-miR-9a-5p

microRNA set: regulation of Schwann cell proliferation (GO:0010624)
